cysteine-type deubiquitinase activity
Canis lupus familiaris, Gene Ontology annotations

An thiol-dependent isopeptidase activity that cleaves ubiquitin from a target protein to which it is conjugated.

Identifier: GO:0004843
Synonyms: thiol-dependent deubiquitinase; thiol-dependent ubiquitin-specific protease activity; thiol-dependent ubiquitinyl hydrolase activity
Parent terms: is a cysteine-type peptidase activity; is a deubiquitinase activity
Aspect: molecular function
Evidence codes: IBA biological aspect of ancestor; IEA electronic annotation; ISS sequence or structural similarity

Genes annotated directly (3):
- USP11 (ubiquitin specific peptidase 11): enables, IEA; ISS; IBA
- USP37 (ubiquitin specific peptidase 37): enables, IEA; ISS; IBA
- TANK (TRAF family member associated NFKB activator): contributes to, IEA

Genes annotated directly: enables, IEA (36):
- A0A8I3MBE8
- A0A8I3MU41
- A0A8I3NC61
- A0A8I3S643
- ATXN3 (ataxin 3)
- BAP1 (BRCA1 associated deubiquitinase 1)
- DESI2 (desumoylating isopeptidase 2)
- EIF3F (eukaryotic translation initiation factor 3 subunit F)
- FUNDC2 (FUN14 domain containing 2)
- JOSD2 (Josephin domain containing 2)
- LOC119868753 (probable ubiquitin carboxyl-terminal hydrolase FAF-X)
- LOC610150 (lys-63-specific deubiquitinase BRCC36-like)
- MINDY1 (MINDY lysine 48 deubiquitinase 1)
- MINDY2 (MINDY lysine 48 deubiquitinase 2)
- MINDY3 (MINDY lysine 48 deubiquitinase 3)
- MINDY4 (MINDY lysine 48 deubiquitinase 4)
- MINDY4B (MINDY family member 4B)
- OTUB2 (OTU deubiquitinase, ubiquitin aldehyde binding 2)
- SENP3 (SUMO specific peptidase 3)
- UCHL3 (ubiquitin C-terminal hydrolase L3)
- UCHL5 (ubiquitin C-terminal hydrolase L5)
- USP2 (ubiquitin specific peptidase 2)
- USP22 (ubiquitin specific peptidase 22)
- USP24 (ubiquitin specific peptidase 24)
- USP3 (ubiquitin specific peptidase 3)
- USP33 (ubiquitin specific peptidase 33)
- USP39 (ubiquitin specific peptidase 39)
- USP42 (ubiquitin specific peptidase 42)
- USP46 (ubiquitin specific peptidase 46)
- USP48 (ubiquitin specific peptidase 48)
- USP53 (ubiquitin specific peptidase 53)
- USP54 (ubiquitin specific peptidase 54)
- USP7 (ubiquitin specific peptidase 7)
- VCPIP1 (valosin containing protein interacting protein 1)
- ZRANB1 (zinc finger RANBP2-type containing 1)
- ZUP1 (zinc finger containing ubiquitin peptidase 1)

Genes annotated directly: enables, IEA; IBA (55):
- A0A8I3NBQ5
- CYLD (CYLD lysine 63 deubiquitinase)
- JOSD1 (Josephin domain containing 1)
- LOC119868881 (ubiquitin carboxyl-terminal hydrolase 17-like protein 6)
- LOC119869165 (ubiquitin carboxyl-terminal hydrolase 17-like protein 6)
- LOC119869187 (ubiquitin carboxyl-terminal hydrolase 17-like protein 6)
- LOC119874734 (ubiquitin carboxyl-terminal hydrolase 17-like protein 6)
- LOC119877067 (ubiquitin carboxyl-terminal hydrolase 17-like protein 6)
- LOC119878356 (ubiquitin carboxyl-terminal hydrolase 17-like protein 6)
- LOC119878383 (ubiquitin carboxyl-terminal hydrolase 17-like protein 6)
- LOC119878700 (ubiquitin carboxyl-terminal hydrolase 17-like protein 6)
- LOC119878915 (ubiquitin carboxyl-terminal hydrolase 17-like protein 6)
- OTUB1 (OTU deubiquitinase, ubiquitin aldehyde binding 1)
- OTUD1 (OTU deubiquitinase 1)
- OTUD3 (OTU deubiquitinase 3)
- OTUD4 (OTU deubiquitinase 4)
- OTUD5 (OTU deubiquitinase 5)
- OTUD6A (OTU deubiquitinase 6A)
- OTUD6B (OTU deubiquitinase 6B)
- OTUD7A (OTU deubiquitinase 7A)
- OTUD7B (OTU deubiquitinase 7B)
- OTULIN (OTU deubiquitinase with linear linkage specificity)
- TNFAIP3 (TNF alpha induced protein 3)
- UCHL1 (ubiquitin C-terminal hydrolase L1)
- USP1 (ubiquitin specific peptidase 1)
- USP10 (ubiquitin specific peptidase 10)
- USP12 (ubiquitin specific peptidase 12)
- USP13 (ubiquitin specific peptidase 13)
- USP14 (ubiquitin specific peptidase 14)
- USP15 (ubiquitin specific peptidase 15)
- USP16 (ubiquitin specific peptidase 16)
- USP18 (ubiquitin specific peptidase 18)
- USP19 (ubiquitin specific peptidase 19)
- USP20 (ubiquitin specific peptidase 20)
- USP21 (ubiquitin specific peptidase 21)
- USP25 (ubiquitin specific peptidase 25)
- USP26 (ubiquitin specific peptidase 26)
- USP28 (ubiquitin specific peptidase 28)
- USP30 (ubiquitin specific peptidase 30)
- USP31 (ubiquitin specific peptidase 31)
- USP32 (ubiquitin specific peptidase 32)
- USP34 (ubiquitin specific peptidase 34)
- USP35 (ubiquitin specific peptidase 35)
- USP36 (ubiquitin specific peptidase 36)
- USP38 (ubiquitin specific peptidase 38)
- USP4 (ubiquitin specific peptidase 4)
- USP40 (ubiquitin specific peptidase 40)
- USP43 (ubiquitin specific peptidase 43)
- USP44 (ubiquitin specific peptidase 44)
- USP47 (ubiquitin specific peptidase 47)
- USP49 (ubiquitin specific peptidase 49)
- USP5 (ubiquitin specific peptidase 5)
- USP50 (ubiquitin specific peptidase 50)
- USP8 (ubiquitin specific peptidase 8)
- YOD1 (YOD1 deubiquitinase)
